# rRNA (guanine) methyltransferase activity

Organism: Sus scrofa
Source: Gene Ontology annotations
Aspect: molecular function
Evidence codes: IBA biological aspect of ancestor; IEA electronic annotation

Catalysis of the reaction: S-adenosyl-L-methionine + rRNA = S-adenosyl-L-homocysteine + rRNA containing methylguanine.

Genes annotated directly (2):
- FTSJ3 (FtsJ RNA 2'-O-methyltransferase 3): enables, IBA
- BUD23 (BUD23 rRNA methyltransferase and ribosome maturation factor): enables, IEA

Further genes annotated to more specific terms (1):
MRM3

Identifier: GO:0016435
Parent terms: is a rRNA methyltransferase activity
Child terms with annotated genes: rRNA (guanosine-2'-O-ribose)-methyltransferase activity (1)
